GO term: outer kinetochore
Species: Sus scrofa
Database: Gene Ontology annotations
Description: The region of a kinetochore most external to centromeric DNA; this outer region mediates kinetochore-microtubule interactions.
Identifier: GO:0000940
Synonyms: condensed chromosome outer kinetochore; condensed nuclear chromosome outer kinetochore; outer kinetochore of condensed chromosome; outer kinetochore of condensed nuclear chromosome
Parent terms: is a protein-containing complex; part of kinetochore
Child terms with annotated genes: MIS12/MIND type complex (4); Ndc80 complex (4); SKA complex (3); Knl1/Spc105 complex (1)
Aspect: cellular component
Evidence codes: IBA biological aspect of ancestor; IEA electronic annotation

Genes annotated directly (4):
- SPDL1 (spindle apparatus coiled-coil protein 1): part of, IBA; IEA
- SKA1 (spindle and kinetochore associated complex subunit 1): part of, IBA; IEA
- SKA3 (spindle and kinetochore associated complex subunit 3): part of, IEA; IBA
- SKA2 (spindle and kinetochore associated complex subunit 2): part of, IEA; IBA

Genes annotated directly: part of, IEA (12):
- DSN1 (DSN1 component of MIS12 kinetochore complex)
- BUB1 (BUB1 mitotic checkpoint serine/threonine kinase)
- ZWINT (ZW10 interacting kinetochore protein)
- PLK1 (polo like kinase 1)
- NUF2 (NUF2 component of NDC80 kinetochore complex)
- NDC80 (NDC80 kinetochore complex component)
- NSL1 (NSL1 component of MIS12 kinetochore complex)
- CENPF (centromere protein F)
- MIS12 (MIS12 kinetochore complex component)
- SPC25 (SPC25 component of NDC80 kinetochore complex)
- SPC24 (SPC24 component of NDC80 kinetochore complex)
- BUB1B (BUB1 mitotic checkpoint serine/threonine kinase B)

Further genes annotated to more specific terms (1):
- PMF1 (polyamine modulated factor 1)
